Organism: Xenopus laevis
Source: Alliance of Genome Resources disease annotations
Evidence codes: IEA electronic annotation

Associated genes (10):
- ptgs2.L (prostaglandin-endoperoxide synthase 2 L homeolog): implicated via orthology, IEA based on PTGS2 (Hsa)
- cdkn1a.S (cyclin-dependent kinase inhibitor 1A S homeolog): marker via orthology, IEA based on CDKN1A (Hsa)
- ptgs2.S (prostaglandin-endoperoxide synthase 2S homeolog): implicated via orthology, IEA based on PTGS2 (Hsa)
- cdkn1a.L (cyclin-dependent kinase inhibitor 1A L homeolog): marker via orthology, IEA based on CDKN1A (Hsa)
- faslg.S (Fas ligand S homeolog): marker via orthology, IEA based on FASLG (Hsa)
- gstt1.L (glutathione S-transferase theta 1 L homeolog): implicated via orthology, IEA based on GSTT1 (Hsa)
- fas.S (Fas cell surface death receptor S homeolog): marker via orthology, IEA based on FAS (Hsa)
- faslg.L (Fas ligand L homeolog): marker via orthology, IEA based on FASLG (Hsa)
- trpa1.L (transient receptor potential cation channel, subfamily A, member 1 L homeolog): implicated via orthology, IEA based on TRPA1 (Hsa)
- trpa1.S (transient receptor potential cation channel, subfamily A, member 1 S homeolog): implicated via orthology, IEA based on TRPA1 (Hsa)

Further genes annotated to more specific terms (265):
ascc1.L, kdm4c.L, il10.S, fat1.S, foxp1.L, chrna7.L, runx1.L, foxa1.S, bud13.L, fubp1.S, xpo1.L, mgmt.S, slc1a5.S, tlr2.S, cbx8.L, ctsb.S, azin1.L, bmp4.S, zic3.S, jak2.L, efnb2.S, pten.S, socs1.L, slc7a5.S, gpx3.S,
bmi1.L, xrcc1.S, runx3.L, calr.S, cyp1a1.S, gata6.S, mmp1.L, abl1.L, cdx2.L, kdm6a.L, tert.L, mki67.L, ctsb.L, capn14.L, azin1.S, cdx2.S, kmt2d.L, atm.L, grb7.L, cd40lg.S, cdkn2b.L, rictor.L, nos3.L, pik3ca.S, kdr.L,
junb.S, efnb2.L, bmp6.S, dab2ip.L, ephb4.L, myd88.L, kmt2d.S, fat1.L, cxcl8a.S, lzts1.L, dpp4.L, htra1.L, msr1.L, slc16a10.L, ephb4.S, alb.S, slc7a5.L, bhlhe41.S, tnf.L, tet2.S, emx2.L, dab2ip.S, il4r.S, mmp9.2.L, cdc5l.L,
dcc.S, acod1.S, gpx3.L, spen.S, ptprt.S, cxcr4.L, mlh1.S, fes.L, mmp14.L, eftud2.S, socs1.S, lzts1.S, sult1a1.S, mmp9.S, fanca.L, chrna5.L, bmi1.S, arid1a.L, idh2.S, ercc1.L, mmp1.S, vipr1.L, runx3.S, axin1.L, bmp4.L,
megf10.L, epb41l3.L, hoxb7.L, dcc.L, runx2.S, slc16a10.S, jak2.S, kdm5b.S, junb.L, tap2.L, pecam1.S, tp53.L, kmt2c.L, map3k1.S, tet3.S, bhlhe41.L, ndc1.L, cyp26a1.S, tet2.L, ndc1.S, pik3ca.L, bcl2.S, cenpc.L, cyp24a1.L, cyp26a1.L,
gmppa.S, hoxb7.S, megf10.S, grb7.S, setd5.L, aaas.L, foxp1.S, vdr.L, rfc1.L, chrnb4.L, cdc5l.S, tgfb1.L, chrna5.S, bmp6.L, kdr.S, ehmt1.L, b3gat2.L, spen.L, mycn.L, pbx3.S, capn14.S, stat3.L, ca12.L, bcl2.L, idh2.L,
runx2.L, cdkn2b.S, muc2.L, brca1.L, acod1.L, fbn1.S, kat2b.L, rhbdf2.L, mgmt.L, kdm6a.S, mmp2.S, tnf.S, cbx8.S, gpx7.L, gmppa.L, ptch1.L, gstp1.L, mbd4.L, sox2.L, msh2.L, brca2.L, fgfr4.S, slc1a5.L, eftud2.L, cd40lg.L,
xpo1.S, kdm5b.L, mycn.S, kmt2c.S, hnf1b.S, wrap53.L, il10.L, rad21.S, tgfbr2.S, hnf1b.L, chrnb4.S, ehmt2.L, kdm4c.S, tlr2.L, mki67.S, cxcl8a.L, ankrd27.L, fgfr4.L, egfr.L, zic3.L, htra1.S, rictor.S, cxcr4.S, foxa1.L, tp53.S,
mmp9.2.S, pbx3.L, alb.L, pecam1.L, chrna7.S, becn1.L, calr.L, akt1.S, erbb4.L, col14a1.L, runx1.S, tgfb1.S, il1r2.L, casp8.L, il4r.L, pten.L, akt1.L, erbb4.S, fbn1.L, fes.S, mmp3.L, fubp1.L, pagr1.S, fgf2.S, myd88.S,
il1b.S, egfr.S, vipr1.S, ehmt1.S, ptprt.L, cthrc1.S, fap.L, emx2.S, mmp14.S, il1b.L, pagr1.L, axin1.S, tgfbr2.L, fgf2.L, b3gat2.S, gstm1.S, map3k1.L, vdr.S, msr1.S, col14a1.S, ezh2.L, arid1a.S, cyp24a1.S, ezh2.S, setd5.S,
clptm1l.S, rhbdf2.S, abl1.S, dpp4.S, tet3.L, cyp1a1.L, sox2.S, cthrc1.L, xrcc1.L, kat2b.S, gata6.L, rad21.L, cyp19a1.L, gpx7.S, ptch1.S

Disease: esophageal disease
A gastrointestinal system disease that is located in the esophagus.
Identifier: DOID:6050
Synonyms: esophageal diseases
Parent terms: is a gastrointestinal system disease
Child terms with annotated genes: esophageal atresia (7); esophageal varix (2); esophagitis (21); Esophageal Neoplasms (210); Deglutition Disorders (16); Esophageal Fistula (6); dyskinesia of esophagus (14); Barrett's esophagus (34)
